Organism: Rattus norvegicus
Source: Alliance of Genome Resources disease annotations
Evidence codes: IEA electronic annotation

Associated genes (1):
- Tp63 (tumor protein p63): implicated via orthology, IEA based on TP63 (Hsa), Trp63 (Mmu)

Disease: ectrodactyly, ectodermal dysplasia, and cleft lip-palate syndrome 3
An EEC syndrome characterized by autosomal dominant inheritance of absence of the central parts of the hands and feet, resulting in split-hand/foot malformation, ectodermal dysplasia, and cleft lip with or without cleft palate that has material basis in heterozygous mutation in the TP63 gene on chromosome 3q28.
Identifier: DOID:0060783
Synonyms: EEC3; EEC Syndrome 3
Parent terms: is a EEC syndrome; is a Congenital Foot Deformities; is a Congenital Hand Deformities
